Gene list: cone cell pedicle
Species: Homo sapiens
Database: Harmonizome dataset COMPARTMENTS Text-mining Protein Localization Evidence Scores
Description: A specialized axon terminus which is produced by retinal cone cells. Pedicles are large, conical, flat end-feet (8-10 micrometers diameter) of the retinal cone axon that lie more or less side by side on the same plane at the outer edge of the outer plexiform layer (OPL). (Gene Ontology, GO_0044316)
Set type: cellular component
Association: protein-cellular component associations from automated text-mining of biomedical literature
Measurement: association by text-mining

Genes (62):
- GRIK1 (glutamate ionotropic receptor kainate type subunit 1)
- VEZF1 (vascular endothelial zinc finger 1)
- GRIA4 (glutamate ionotropic receptor AMPA type subunit 4)
- RCVRN (recoverin)
- CPLX4 (complexin 4)
- BSN (bassoon presynaptic cytomatrix protein)
- CACNA1F (calcium voltage-gated channel subunit alpha1 F)
- IQSEC3 (IQ motif and Sec7 domain ArfGEF 3)
- GJD2 (gap junction protein delta 2)
- HCN4 (hyperpolarization activated cyclic nucleotide gated potassium channel 4)
- IQSEC1 (IQ motif and Sec7 domain ArfGEF 1)
- FUT4 (fucosyltransferase 4)
- CABP1 (calcium binding protein 1)
- CPLX3 (complexin 3)
- NETO1 (neuropilin and tolloid like 1)
- GRM6 (glutamate metabotropic receptor 6)
- OPLAH (5-oxoprolinase, ATP-hydrolysing)
- CALB1 (calbindin 1)
- IQSEC2 (IQ motif and Sec7 domain ArfGEF 2)
- HCN3 (hyperpolarization activated cyclic nucleotide gated potassium channel 3)
- RGS11 (regulator of G protein signaling 11)
- ARR3 (arrestin 3)
- TRPM1 (transient receptor potential cation channel subfamily M member 1)
- ANO2 (anoctamin 2)
- CSAD (cysteine sulfinic acid decarboxylase)
- SCGN (secretagogin, EF-hand calcium binding protein)
- ASMT (acetylserotonin O-methyltransferase)
- DPEP1 (dipeptidase 1)
- STX4 (syntaxin 4)
- CNR1 (cannabinoid receptor 1)
- RGS7 (regulator of G protein signaling 7)
- SHANK1 (SH3 and multiple ankyrin repeat domains 1)
- CPLX1 (complexin 1)
- GJA8 (gap junction protein alpha 8)
- NKX2-1 (NK2 homeobox 1)
- PRKAR2B (protein kinase cAMP-dependent type II regulatory subunit beta)
- SLC17A7 (solute carrier family 17 member 7)
- CCK (cholecystokinin)
- CTBP2 (C-terminal binding protein 2)
- HCN1 (hyperpolarization activated cyclic nucleotide gated potassium channel 1)
- CAPNS1 (calpain small subunit 1)
- ATP2B1 (ATPase plasma membrane Ca2+ transporting 1)
- PANX1 (pannexin 1)
- GJC1 (gap junction protein gamma 1)
- ANO1 (anoctamin 1)
- KARS1 (lysyl-tRNA synthetase 1)
- GRIA1 (glutamate ionotropic receptor AMPA type subunit 1)
- FAAH (fatty acid amide hydrolase)
- DLG3 (discs large MAGUK scaffold protein 3)
- DAG1 (dystroglycan 1)
- NR0B1 (nuclear receptor subfamily 0 group B member 1)
- GRM2 (glutamate metabotropic receptor 2)
- GOT1 (glutamic-oxaloacetic transaminase 1)
- GPHN (gephyrin)
- GAD1 (glutamate decarboxylase 1)
- SAG (S-antigen visual arrestin)
- RHO (rhodopsin)
- GRM5 (glutamate metabotropic receptor 5)
- SLC17A6 (solute carrier family 17 member 6)
- GOT2 (glutamic-oxaloacetic transaminase 2)
- GRM1 (glutamate metabotropic receptor 1)
- SLC1A2 (solute carrier family 1 member 2)
